Gene set: MP:0009895 decreased palatine bone horizontal plate size
Species: Mus musculus
Database: Enrichr library MGI Mammalian Phenotype 2017
Set type: genes associated with a phenotype

Genes (9):
Csrnp1, Rspo2, Tbx22, Wdr19, Sgpl1, Zfp950, Schip1, Arid5b, Tiparp
